Therapeutic Target Database, successful target

Drugs by highest clinical status
Approved: Glatiramer Acetate (binder)

Function: Binds peptides derived from antigens that access the endocytic route of antigen presenting cells (APC) and presents them on the cell surface for recognition by the CD4 T-cells. The peptide binding cleft accommodates peptides of 10-30 residues. The peptides presented by MHC class II molecules are generated mostly by degradation of proteins that access the endocytic route; where they are processed by lysosomal proteases and other hydrolases. Exogenous antigens that have been endocytosed by the APC are thus readily available for presentation via MHC II molecules; and for this reason this antigen presentation pathway is usually referred to as exogenous. As membrane proteins on their way to degradation in lysosomes as part of their normal turn-over are also contained in the endosomal/lysosomal compartments; exogenous antigens must compete with those derived from endogenous components. Autophagy is also a source of endogenous peptides; autophagosomes constitutively fuse with MHC class II loading compartments. In addition to APCs; other cells of the gastrointestinal tract; such as epithelial cells; express MHC class II molecules and CD74 and act as APCs; which is an unusual trait of the GI tract. To produce a MHC class II molecule that presents an antigen; three MHC class II molecules (heterodimers of an alpha and a beta chain) associate with a CD74 trimer in the ER to form a heterononamer. Soon after the entry of this complex into the endosomal/lysosomal system where antigen processing occurs; CD74 undergoes a sequential degradation by various proteases; including CTSS and CTSL; leaving a small fragment termed CLIP (class-II-associated invariant chain peptide). The removal of CLIP is facilitated by HLA-DM via direct binding to the alpha-beta-CLIP complex so that CLIP is released. HLA-DM stabilizes MHC class II molecules until primary high affinity antigenic peptides are bound. The MHC II molecule bound to a peptide is then transported to the cell membrane surface. In B-cells; the interaction between HLA-DM and MHC class II molecules is regulated by HLA-DO. Primary dendritic cells (DCs) also to express HLA-DO. Lysosomal microenvironment has been implicated in the regulation of antigen loading into MHC II molecules; increased acidification produces increased proteolysis and efficient peptide loading.
Class: MHC class II
Synonyms: HLA class II histocompatibility antigen, DRB1-1 beta chain; DR1; DR-1
Gene: HLA-DRB1
Target: MHC class II antigen DRB1*1 (HLA-DRB1)
